Organism: Rattus norvegicus
Source: Gene Ontology annotations
Aspect: biological process
Evidence codes: IEA electronic annotation; ISO sequence orthology

Genes annotated directly (1):
- Klf4 (KLF transcription factor 4): involved in, IEA; ISO

GO term: negative regulation of leukocyte adhesion to arterial endothelial cell
Any process that stops, prevents or reduces the frequency, rate or extent of leukocyte adhesion to arterial endothelial cell.
Identifier: GO:1904998
Synonyms: down regulation of leukocyte adhesion to arterial endothelial cell; down-regulation of leukocyte adhesion to arterial endothelial cell; downregulation of leukocyte adhesion to arterial endothelial cell
Parent terms: is a negative regulation of leukocyte adhesion to vascular endothelial cell; is a regulation of leukocyte adhesion to arterial endothelial cell
Regulates: negatively regulates leukocyte adhesion to arterial endothelial cell
